developmental and epileptic encephalopathy 49
Xenopus laevis, Alliance of Genome Resources disease annotations

A developmental and epileptic encephalopathy characterized by neonatal onset of seizures, global developmental delay with intellectual disability and lack of speech, hypotonia, spasticity, and coarse facial features that has material basis in homozygous or compound heterozygous mutation in the DENND5A gene on chromosome 11p15.

Identifier: DOID:0080441
Synonyms: DEE49; DENND5A-RELATED CONDITION; early infantile epileptic encephalopathy 49; EIEE49
Parent terms: is a early infantile epileptic encephalopathy; is a autosomal recessive disease; is a developmental and epileptic encephalopathy
Evidence codes: IEA electronic annotation

Associated genes (2):
- dennd5a.L (DENN/MADD domain containing 5A L homeolog): implicated via orthology, IEA based on DENND5A (Hsa)
- dennd5a.S (DENN/MADD domain containing 5A S homeolog): implicated via orthology, IEA based on DENND5A (Hsa)
